Compound: mosapride
Species: Homo sapiens
Database: DrugCentral

Targets (13):
- SLC6A4 (solute carrier family 6 member 4): pKi 5.694; transporter
- CYP2C9 (cytochrome P450 family 2 subfamily C member 9): pIC50 6; enzyme
- CYP2C19 (cytochrome P450 family 2 subfamily C member 19): pIC50 6; enzyme
- HTR3A (5-hydroxytryptamine receptor 3A): pKi 5.7; ion channel
- HTR4 (5-hydroxytryptamine receptor 4): agonist; mechanism of action; pKi 6.9; gpcr
- CYP1A2 (cytochrome P450 family 1 subfamily A member 2): pIC50 6.398; enzyme
- KCNH2 (potassium voltage-gated channel subfamily H member 2): pIC50 5.32; ion channel
- CYP3A4 (cytochrome P450 family 3 subfamily A member 4): pIC50 6.155; enzyme
- ADRA2B (adrenoceptor alpha 2B): pKi 6.06; gpcr
- SIGMAR1 (sigma receptor chaperone 1): pKi 6.891; membrane receptor
- HTR2C (5-hydroxytryptamine receptor 2C): pKi 6.683; gpcr
- ADRA2A (adrenoceptor alpha 2A): pKi 5.86; gpcr
- HTR2B (5-hydroxytryptamine receptor 2B): pKi 6.725; gpcr
